ATPase inhibitor complex
Homo sapiens, Enrichr library Jensen COMPARTMENTS

Set type: proteins located in a subcellular compartment
Resource: http://compartments.jensenlab.org/

Genes (110):
ABCB4, ABCC4, AQP6, ATP11A, ATP11B, ATP12A, ATP1A1, ATP1A4, ATP4A, ATP5IF1, ATP5MF, ATP6AP2, ATP6V0A1, ATP6V0A2, ATP6V0A4, ATP6V0C, ATP6V0D2, ATP6V1B1, ATP6V1B2, ATP6V1G1, ATP6V1G3, BANF1, BHMT, CALM1, CALM2,
CALM3, CASP3, CCKAR, CCL13, CDC42BPA, CISH, CRELD2, DPEP1, EDN1, EIF4A3, ENTPD8, FOXM1, GML, GNPAT, GOLIM4, GRP, HCCS, HHAT, HOXA1, HRH1, HSPA5, HTR7, INS, IPO13, ITPR1,
ITPR3, ITPRID2, KNG1, LAMP1, LRP6, MAGOH, MAP1LC3B, MGAM, MLC1, MT-CO3, MTRNR2L4, MYOM1, NOS2, ORAI2, OXA1L, P2RY2, PCAT2, PHTF1, PIH1D1, POU3F2, PPA1, PRDM10, RAB7A, RHCG, RIOX2,
SALL2, SCG3, SEC11C, SGK3, SLC12A2, SLC17A9, SLC22A1, SLC22A6, SLC39A8, SLC8A1, SLC9A1, SLC9A3, SLC9A4, SLC9A5, SNAR-F, SOX11, SPG7, SQSTM1, STIM2, TBXA2R, TCIRG1, TF, TGM6, TMEM11, TPCN2,
TRPC1, TRPC5, TRPC6, TRPV6, TWSG1, UBXN11, VAMP2, WDTC1, XK, YJU2B
